Organism: Homo sapiens
Source: Enrichr library CellMarker Augmented 2021
Set type: marker genes of a cell type
Resource: http://biocc.hrbmu.edu.cn/CellMarker/

Genes (98):
- FSTL1 (follistatin like 1)
- C1S (complement C1s)
- PRRX1 (paired related homeobox 1)
- NFATC4 (nuclear factor of activated T cells 4)
- NAV2 (neuron navigator 2)
- LAMB1 (laminin subunit beta 1)
- AKAP12 (A-kinase anchoring protein 12)
- RAI14 (retinoic acid induced 14)
- NES (nestin)
- NNMT (nicotinamide N-methyltransferase)
- PTPN21 (protein tyrosine phosphatase non-receptor type 21)
- MAMDC2 (MAM domain containing 2)
- COL1A2 (collagen type I alpha 2 chain)
- COL16A1 (collagen type XVI alpha 1 chain)
- FKBP10 (FKBP prolyl isomerase 10)
- DKK3 (dickkopf Wnt signaling pathway inhibitor 3)
- PLAT (plasminogen activator, tissue type)
- SRPX2 (sushi repeat containing protein X-linked 2)
- CDH11 (cadherin 11)
- NTM (neurotrimin)
- SPARC (secreted protein acidic and cysteine rich)
- PHLDB1 (pleckstrin homology like domain family B member 1)
- ADGRL4 (adhesion G protein-coupled receptor L4)
- LAMA4 (laminin subunit alpha 4)
- C1QTNF5 (C1q and TNF related 5)
- FN1 (fibronectin 1)
- ROBO4 (roundabout guidance receptor 4)
- ADGRL2 (adhesion G protein-coupled receptor L2)
- MFGE8 (milk fat globule EGF and factor V/VIII domain containing)
- COL4A1 (collagen type IV alpha 1 chain)
- COL12A1 (collagen type XII alpha 1 chain)
- CACNA1F (calcium voltage-gated channel subunit alpha1 F)
- ANTXR1 (ANTXR cell adhesion molecule 1)
- AXL (AXL receptor tyrosine kinase)
- COL5A2 (collagen type V alpha 2 chain)
- PARVA (parvin alpha)
- THY1 (Thy-1 cell surface antigen)
- FLNC (filamin C)
- SLIT2 (slit guidance ligand 2)
- COL4A2 (collagen type IV alpha 2 chain)
- FERMT2 (FERM domain containing kindlin 2)
- EDNRA (endothelin receptor type A)
- GJA1 (gap junction protein alpha 1)
- FRZB (frizzled related protein)
- ADAMTSL1 (ADAMTS like 1)
- FBXL7 (F-box and leucine rich repeat protein 7)
- COL5A1 (collagen type V alpha 1 chain)
- TIMP3 (TIMP metallopeptidase inhibitor 3)
- LOXL2 (lysyl oxidase like 2)
- LAMB2 (laminin subunit beta 2)
- MCAM (melanoma cell adhesion molecule)
- TEK (TEK receptor tyrosine kinase)
- FZD4 (frizzled class receptor 4)
- CHST3 (carbohydrate sulfotransferase 3)
- PTPRM (protein tyrosine phosphatase receptor type M)
- MMP2 (matrix metallopeptidase 2)
- DST (dystonin)
- RHOJ (ras homolog family member J)
- HMCN1 (hemicentin 1)
- TMEM47 (transmembrane protein 47)
- POSTN (periostin)
- TNC (tenascin C)
- CALD1 (caldesmon 1)
- EFEMP2 (EGF-like fibulin extracellular matrix protein 2)
- HSPG2 (heparan sulfate proteoglycan 2)
- LMOD1 (leiomodin 1)
- EFEMP1 (EGF-like fibulin extracellular matrix protein 1)
- AFAP1L1 (actin filament associated protein 1 like 1)
- COL1A1 (collagen type I alpha 1 chain)
- COL6A1 (collagen type VI alpha 1 chain)
- TNS2 (tensin 2)
- DPYSL3 (dihydropyrimidinase like 3)
- SMARCA1 (SNF2 related chromatin remodeling ATPase 1)
- SULF1 (sulfatase 1)
- PCDH18 (protocadherin 18)
- P3H3 (prolyl 3-hydroxylase 3)
- SRPX (sushi repeat containing protein X-linked)
- CSPG4 (chondroitin sulfate proteoglycan 4)
- HTRA1 (HtrA serine peptidase 1)
- CNN3 (calponin 3)
- MAP1B (microtubule associated protein 1B)
- CRYAB (crystallin alpha B)
- ADAMTS12 (ADAM metallopeptidase with thrombospondin type 1 motif 12)
- NAV1 (neuron navigator 1)
- FBN1 (fibrillin 1)
- FNDC4 (fibronectin type III domain containing 4)
- COL3A1 (collagen type III alpha 1 chain)
- MPDZ (multiple PDZ domain crumbs cell polarity complex component)
- EDIL3 (EGF like and discoidin domains 3)
- ANGPTL2 (angiopoietin like 2)
- KDR (kinase insert domain receptor)
- BGN (biglycan)
- EHD2 (EH domain containing 2)
- DLC1 (DLC1 Rho GTPase activating protein)
- COL27A1 (collagen type XXVII alpha 1 chain)
- EVC (EvC ciliary complex subunit 1)
- DDR2 (discoidin domain receptor tyrosine kinase 2)
- SYDE1 (synapse defective Rho GTPase activating protein 1)

Set: Granulosa cell:Undefined
